Regulation of Sister Chromatid Cohesion (GO:0007063)
Homo sapiens, Enrichr library GO Biological Process 2026

Set type: genes annotated to a Gene Ontology biological process
Resource: http://www.geneontology.org/

Genes (10):
AXIN2, BUB1, C11orf98, CTCF, CTNNB1, DDX11, ESPL1, FEN1, RAD21, WAPL
